acetylcholine metabolic process
Mus musculus, Gene Ontology annotations

The chemical reactions and pathways involving acetylcholine, the acetic acid ester of the organic base choline. Acetylcholine is a major neurotransmitter and neuromodulator both in the central and peripheral nervous systems. It also acts as a paracrine signal in various non-neural tissues.

Identifier: GO:0008291
Synonyms: acetylcholine metabolism
Parent terms: is a metabolic process
Child terms with annotated genes: acetylcholine catabolic process (2); acetylcholine biosynthetic process (3)
Aspect: biological process
Evidence codes: ISO sequence orthology

Genes annotated directly (1):
- Ache (acetylcholinesterase): involved in, ISO

Further genes annotated to more specific terms (4):
Bche Chat Slc44a4 Slc5a7
